intermediate stratum of r8BL
Mus musculus (genes given as human orthologs), Harmonizome dataset Allen Brain Atlas Adult Mouse Brain Tissue Gene Expression Profiles

Set type: tissue
Association: gene-tissue associations by differential expression of gene across tissues
Measurement: gene expression by in situ hybridization

High expression (746):
BTBD6, TPI1, ZP2, REEP1, TSTD1, NFE2L1, C2CD4A, MS4A6A, DHX37, STOX1, WNT2B, MRPL33, PSPN, WNT4, GPHA2, MRPL30, ACTA1, COPS9, GP9, TWNK, SCN9A, FGF20, E2F6, NDUFV2, CLN8,
WDFY4, PRKAB1, ENGASE, SYCP3, C8orf74, DNAI7, FAM90A1, MSGN1, SLC25A5, ASB11, ANGPTL6, GTF3A, TRIM35, TAS2R16, IRGM, COQ5, HMX1, ADGRE1, DOK4, TMCO5A, PAK4, AMPH, AXIN1, PPHLN1, FBXO44,
NOD2, WDR89, GPR183, CHP1, POLR3A, ING1, CMAS, PTPRT, OLA1, ATP6V1E1, ZNF559-ZNF177, CPLX1, KLC2, NAIF1, OR13G1, ATP6AP1, SNURF, SNX8, TIGD4, MTDH, DDIT4, NOP9, CDCA4, DDX60, RGS19,
KIF26B, DCN, KCNA7, TMED5, PHKG1, SLC16A6, PARP16, CADPS, MAPK12, KDM5D, ATP6V0B, MAP7D1, MOB3C, SPOUT1, SIGLEC9, JUNB, SPDL1, RPL14, AASS, RBIS, ZNF362, NFKB1, JAK3, STMN3, BCKDK,
SMG8, RBMS1, CDC34, TAT, ZNF618, DHRS7, SRMS, TBX15, RHOV, EXOSC1, PCYT1B, MALL, NFE2L2, PLEKHS1, PJA1, HYCC2, SCAND1, DNAJC21, TBC1D15, SEZ6L2, KGD4, NRCAM, GDI2, SLC6A14, METTL24,
XIAP, GPR157, WNT10B, ZFP69, TRMT10A, GGT6, SLC9A6, KLHL24, ST3GAL3, RSPO3, MUL1, PEX6, ABTB2, PRELID3A, NACA, ACRBP, HILPDA, ADORA3, KLC1, FOLR2, SLC4A8, SAXO4, PAQR7, TSC22D1, TIPRL,
MOAP1, ACBD3, CDC42BPB, ZMPSTE24, ASIC5, TNNT2, PRRX2, RTKN, SAT2, PRAF2, ATP4A, SETBP1, ZNF329, MARF1, WDR72, FSHB, ATG14, BORCS8, KHK, ADCYAP1R1, CNIH1, KRT28, STOML2, VSNL1, FOXR1,
TRDN, DPYSL4, OAS3, CDKN2D, PAK2, UFC1, CPLANE2, KLF1, DRC3, F11, THTPA, UBE3C, LAMP1, SLC38A1, IL12RB1, SLC9A8, RASSF5, ST8SIA4, AANAT, MAP4K5, CCDC34, TAS2R60, USP5, DHX9, PTER,
SCFD1, OR13A1, RPL35A, ETHE1, SHE, NFX1, SART3, TUBB4A, SLC2A3, H3C8, PRSS42P, HMGXB3, VEGFD, TIMM13, SLC35B3, PSMC1, SPRYD3, PPP2R3C, DOCK8, RBM38, LYZL6, HAPLN1, WDR70, MEFV, SMPX,
ASPNAT, ARHGEF1, MTF1, RAP2C, MFSD6, TMEM252, WDR27, RGSL1, MTMR2, RAB32, PSMD11, COX5A, SMG9, RCL1, STAB2, CCT4, SYAP1, ANAPC2, DIPK1A, PILRB, PRPF18, MYB, TUT1, PLG, PAQR3,
IKBKB, PYGO2, CCS, SMYD4, SUMO1, IL18RAP, SGF29, S1PR4, C1orf74, PIK3CA, CYTH1, FCGBP, GNA14, BICDL1, POU2F3, EIF4B, UBE2N, LSP1, AGPAT4, PIGX, TAS2R1, RIC3, FTO, AKAP11, HAO1,
SPACA4, ECM1, ARHGAP35, DTX3, MT-ND3, SCARB1, SLC11A2, HLA-A, CBY2, DMRTA1, ATP5IF1, SMURF1, BCAS3, SAR1B, CAPN3, VTA1, EIPR1, GPX7, SIAH3, RCC1L, MC3R, GPAT4, NDUFB10, CASP8AP2, CRPPA,
ATP6AP2, SLC20A1, KCNG1, NTF4, DNAJB14, WDTC1, PNPO, SCOC, PRKAR1B, ABCA7, KRT73, LOC100505478, FMN1, CBY3, TTC9C, SLC5A1, ELOC, NOX3, BCL6B, RBM6, ENY2, ARHGEF37, ADAMDEC1, SAMD3, MMP19,
EEF1E1, MFAP4, BIK, F2RL3, REEP6, RDH16, CYP2R1, ANKIB1, VNN1, MYBL2, RUSF1, METTL14, TEAD4, SLC25A12, ANKRD46, TMC3, TIRAP, RPL13A, VPS35L, ANKAR, SLC15A5, SRPRB, FRMD4B, MRE11, SGCB,
POC1B, SURF1, GPHB5, FAM111A, TMEM150C, TMEM230, GHSR, ANKRD33, APLF, SNAPIN, CCM2, TCF25, ZIK1, KCTD5, MRPS21, SPICE1, BCAS2, OCIAD1, MRFAP1, CRYGS, NCAPD2, CBX8, ZNHIT1, NPVF, IL17F,
LILRB4, PKD1L3, DNAJB12, CDC50A, COL2A1, LUM, NR1D1, CAMK2G, PLAAT5, SCPEP1, SHH, MIF, DCAF8, ELOF1, TSC22D4, ETV3, BEST2, TMEM25, COMMD9, MYL6, GJD2, RDX, TMTC2, PMEL, FLT1,
DPYSL2, MRPS7, NEU2, NKIRAS2, PTCD2, C12orf43, DND1, VPS37A, NSG1, ZNF358, NDRG4, MYC, RPAP1, OR4M1, PLK3, PDE8A, VCP, NPDC1, APBB1, LNPEP, EPS15, LRSAM1, KRT4, FAM149B1, AKR1C3,
TAF1D, GNG3, ZFP1, BSG, ASB9, ARHGDIG, ATOX1, BPIFA3, CABP4, NAE1, CENPF, TSSK1B, FNDC11, NRG3, DUS1L, TNFRSF11B, VEPH1, APH1A, GTF3C6, SNAP91, FANCE, MOSPD3, ISG15, ATP4B, HLCS,
DNMT3A, UBQLN1, EPGN, COXFA4, TAS2R38, TNFSF18, ARL5B, STAMBPL1, KLF7, HSPD1, LMNB1, ZNF654, MCC, TNFRSF21, HSPA14, ABCD4, COQ3, LCOR, FAM89A, CCR6, SEMA4A, DPP6, SLC6A15, SLC27A4, SLC35B4,
PGC, ZZZ3, RELB, PPIA, VAMP5, ERI2, SLC18A1, YIF1B, CIB3, PIP5KL1, IZUMO3, HTR7, ZNF800, MS4A13, SULT4A1, HECTD2, HMGA1, TRIP4, FSIP2, TAL2, MNS1, SLC44A3, DDT, APLNR, TYR,
CD48, RGS10, ZNF2, HDLBP, KARS1, ETNK1, GABARAP, OR4C3, AHSG, CDCP2, RAB13, FJX1, RPL27A, TAS1R3, PRUNE2, NUDCD2, USP18, SMG6, TLK2, FBXO17, CHCHD2, GHITM, APOBEC4, SNF8, SLC12A8,
CCDC185, MCM9, SLBP, HSD17B7, GALNT12, PTPRM, DLX2, GRIN3B, CDC20, IFT22, ASB6, LY6G6D, FEZ2, RNF208, WDR31, LGALS9B, YIPF7, C9orf72, PSMC6, METTL6, SLC39A14, HERC6, C1QL4, UTS2B, XPNPEP2,
URB2, NR4A2, FAM163A, AQP11, PHOX2A, MMP3, DHDDS, CRLF2, UBR4, KAT5, TOP2A, AEN, ALMS1, C4orf50, EI24, RTN2, JUN, TSACC, CYP1B1, ATXN7L3, MBOAT1, MAP3K20, DCK, MRPS18A, SYCN,
TAPBP, LRRIQ3, PCDHB2, CDK2AP1, RPS11, MLXIPL, SFRP2, NFXL1, GSDME, PRKD3, STX8, PAM16, RAB11FIP5, FBRS, RRP12, GLS, SZT2, SLC35F6, PRKAR1A, BTD, CFAP298, KCNA10, PFKM, DCUN1D3, GFUS,
TRIM36, COIL, SPDYA, CXCL10, TAP1, CLTB, TMEM117, HCRTR1, MOSPD1, TYMS, PTPRR, UNC93A, TAAR2, POU4F1, ARHGEF10, HOXC6, TNFAIP6, CD300LF, APOA5, CASS4, ITGB1BP2, PTTG1, PARVB, DDR1, C16orf78,
GPR108, DTD1, DKK4, ATP5PB, SIGMAR1, SLIRP, SLC33A2, TULP1, AKAP12, DNAJC8, OSTF1, C16orf86, GALNT4, TRAK1, LIPE, NEK3, NKPD1, ASTE1, KCNS3, GTF3C5, PRMT3, ZBTB18, LIPI, BRS3, BRD8,
DET1, RABGAP1, SYT13, TRIM28, SLC10A5, PUS7, PAQR9, LIG1, COL14A1, KCNA3, ZBTB7C, PURG, EPHX3, GMFB, CPXCR1, MAP6, INO80D, CLTA, ODF2L, OSTC, FGFRL1, SLC1A7, STN1, RAB2A, RNF222,
FSD1, NR1H3, GORASP2, ACR, TMC4, PFN2, ZNF408, HIGD2A, SBNO1, TFB1M, CMBL, TTC9, PRSS35, TMEM128, HEBP2, RBCK1, C1QBP, TM9SF2, PELO, DHRS1, EPPIN, CD302, NODAL, C19orf53, FARS2,
SMO, TYMP, TRIOBP, RIGI, NMB, BFSP1, GBA1, DBH, LYNX1, LRRC73, SLC60A2, LRRC14, COMMD1, ACAT2, TMEM267, ZW10, GEMIN5, WDR5B, ARF4, CHRNA7, RBM4B, HS3ST1, RERE, DRG1, DPT,
TULP4, ZNF24, SYNRG, FBXO46, PHACTR3, CEP164, GNAT3, MICU3, DNAJB4, CCT6A, PFDN2, CIMIP2B, NRG4, DCUN1D1, TANGO6, FADS3, PAX4, GLT1D1, DIO1, GBE1, LAMA1

Low expression (742):
CCAR2 PDX1 TJP2 VGLL2 SQOR C10orf53 ZNF334 SYNE2 CEMIP TMEM245 CHRDL1 ELMO2 SLC25A18 ZNF43 CYP2C9 PIGL ARHGAP28 NAA35 WNT3A GPRC5C WHR1 SDCCAG8 RNF135 DGKZ DNASE1L3
FYCO1 AMOTL2 OR56A3 EIF4EBP1 WNT2 CTSC RMI1 DUSP23 OTUD6A BANP SIKE1 CHRNA9 NCF2 SLC17A9 PDE5A CHP2 IFITM5 SELPLG P2RX7 EGFR ITGB2 OR10W1 UGT2A2 SIX5 ARSI
PCDHA7 SLC6A1 ZDHHC7 FXR2 PSD2 KDM5B MYOG SOX18 SLC10A2 CD44 SERTM1 MYT1L HACL2 ZBTB22 ILK ATP13A1 GPX8 ABHD13 ASRGL1 SDHC RGS13 SVBP SRSF7 CYP21A2 KLK10
ZP1 GJC1 KATNAL1 PCDHA6 OXNAD1 ESAM HSD17B4 HSPG2 FCSK TEX56P MAP10 CYBA GPR3 DGAT2 ZKSCAN2 SLC71A2 RBM45 RLN1 PGPEP1 RP1L1 C9orf152 PTHLH CERS3 SMOX TEX9
BPIFA2 CCDC158 TM4SF20 CCIN GATC MTMR4 VASH1 HMG20A MYNN MEGF10 EPS8L2 LRRTM1 WTIP SERPINB4 IFFO2 TMEM63C IFRD2 ANO1 RELL1 KAT2A FBXO4 TLX1 SLC22A1 TBC1D20 INPP1
PTPN6 GALNT5 TNNC1 SDHAF3 NEURL3 PLAGL1 STXBP4 ESPNL ARHGEF7 WFIKKN2 ZNF416 KLF4 CNTROB UGT2A1 ITGB8 PAX3 ZNF426 KIRREL3 PCDHGA8 F2RL1 CPSF7 TAFA3 SPINK1 TBC1D10A NHLH2
CA5A MICAL1 ECT2 VTN SP3 RSBN1 EGFL7 FAM110C APOLD1 MND1 NKAIN4 SESN2 RNF141 P2RX1 OR2T1 FAM47A NFKBIL1 GAL3ST3 CASP8 BCAR3 HNRNPH3 CLPS UNC13B DHRS7B PES1
SIX6 OPN1LW CYP7B1 C1QA TUBGCP5 MMP14 EFCAB5 ELK4 ACVRL1 NXPE4 FAM107A FADD KCNK15 ASTL DNAAF3 ELP6 S1PR3 ZSCAN5B SETDB1 NOP2 PTPRA PPAT SLC6A20 PLD4 API5
C1orf54 PLEC DIS3L2 PCK1 KRT79 SNX24 CHMP6 TRPM8 VSIG2 MVP NOS2 GTSF1 CD300A UBTD2 SHTN1 SLC11A1 SRSF6 FAM133B TECRL IL38 ABL1 KCNJ9 RPL11 USP2 ACOX1
SNAI1 TVP23B UBP1 POLR2K COMMD7 SAXO5 ACAD10 PRPF6 CHD3 ADNP2 XRCC2 FKBP10 TSKU TRPV4 HEY2 AIRIM RHPN1 MPV17L2 EXOSC10 PAWR CHRAC1 SPATA2 ITGB7 CIRSR NSMCE4A
AFAP1L1 ARHGEF6 PPFIBP1 CD38 ITPA TYROBP AGXT LAPTM5 LACC1 TEKT5 SIRAL2 TREM2 NUDT11 MXD4 SMYD5 SLC16A11 C4orf17 ARHGEF5 SAP130 DCAKD SLMAP GARRE1 CNOT9 POMGNT1 DOCK3
EPB41L2 CERT1 TRPA1 KIF16B GKN1 CALCRL CLNK PRSS57 RTN4 ZNF12 METTL25B JAZF1 SOX8 MACROH2A1 RNASE12 SPG21 POFUT3 GPR50 DNAJC4 PDE10A MBIP CLK4 NUCKS1 APBB1IP TRIM45
NME6 CHRNB2 IFT38 KPTN C1QC FAM32A GABRA1 KCNF1 EXOC3L4 DHX16 KREMEN1 SORCS3 SPTBN1 OAF SASH3 BTBD7 HMGN1 SERTAD3 COCH SEC61A1 DMRTB1 IL1RN FBLN2 ARIH2 RICTOR
DSG1 A3GALT2 YTHDF3 KMT5B VSIR CAVIN3 ZNF91 UNC45A USH2A LOC81691 TFCP2L1 NPHS2 PCDHGA1 SLC26A1 DDX3X NCOA1 NDUFAF3 TBC1D13 CUL2 RHPN2 ANGPTL7 FGF2 KIF27 RNASE13 CTDSP2
ARID4A HNRNPL ZDHHC14 HNRNPU ZHX2 RARS2 TNRC6B DPEP2 MFSD2A DNASE1 CCDC178 MAFF FNDC9 SENP2 ARHGAP1 OSBPL11 DOCK5 PLCL2 GRIA2 MAN1A2 LRRC8B SLC2A2 HGF ATP6V0A2 COQ9
GNB4 SPMAP1 LRATD2 TEX38 MED17 LARGE2 DCLRE1A SYNE4 MOV10 ZNF605 EIF2AK2 FGF7 NYAP2 CABIN1 UBL4B MFAP3 RTTN CKAP2 MMP25 H2BC17 ZFP64 ST8SIA6 NFIX BARHL2 BST1
BCLAF1 NADK2 HNRNPH1 ART1 H2AZ2 CDPF1 WNT5B PKDREJ OVGP1 AP4E1 RNASEL GAMT HIF3A RPGR DDAH1 TMEM68 ITPRIPL2 DPY19L3 ZNF189 MYOD1 SLC1A3 NUDT16L1 RDH10 NUP210L C1orf185
PTPN21 GPBP1 DUOX1 PITPNM2 SOBP CNOT3 OLFML3 SPAG5 TTC23L NR2F1 VPS52 C7orf25 CCL5 ZNF280B ATF7IP TRAIP BLK MYF6 CES3 RPP25L MYCL LCN2 CCN5 PPARA ALDH4A1
ARCN1 POLA2 RNF24 IL20RB NEMP2 PCED1B GMNC FBXL7 EEF1D DXO NR4A3 SLC46A2 LZIC TRMT2A ABCC4 TCP11X2 FLCN SETD4 EFCAB9 PRND LAMP3 ZNF664 KDM3A QSOX2 DCTN1
GPR132 RHOU NUP214 DEUP1 AGBL5 ALAS1 POGK PRKG1 BGN SERGEF RFX4 TRIT1 GNG5 ZNF569 SACK1C TMEM229A EEF1G TSPAN15 ALX4 ALDH3A2 CIMIP5 MED21 DAPK1 DCLK2 LTBP1
NDEL1 THRAP3 METAP2 OR5AR1 PCMTD2 GDPD4 SMARCD1 HSD11B1 PTPRC C5orf46 DNAI4 KRT14 SCIN MRPL38 NCOR1 USP4 PHPT1 ZSWIM3 KLHL30 STUM CLIC1 EPYC DDX41 BLOC1S3 TMEM47
FLI1 HABP2 PRDX6 LNX2 CLVS1 CCNYL1 FBXO25 DBX2 CCDC28A PLAT LYSMD4 TSPYL1 CKAP4 COBLL1 SAMD14 ERLEC1 FOXO3 CDH19 MMP12 MAFB CCDC177 OR52H1 IL12A WWTR1 GTPBP10
NAAA PHACTR2 NOB1 UCN FERMT2 POLE FZD3 SENP3 LZTR1 ZEB2 BMP1 PRAP1 SLC2A12 DCTN6 ZNF717 ANKRD42 GBX1 EIF3C MUC6 MINDY4 TAF6L NR2F2 CEP128 TRIM6 UGT1A1
USP24 PLEKHG6 ITGAV CSTF3 CDK5R2 SH3PXD2B CDH12 CPOX BDH2 EXD2 ROM1 PHC1 BNC1 SRD5A2 PPEF1 PCDHGB6 FYN ADGRA1 NAGPA MCL1 ELK3 PEX11G UTP11 RMP64 SSTR1
KDELR1 SCLY MID1IP1 ARFGAP3 CFB GRIN2B FAM81A PPP1R16B CXCL6 SH2B1 ARGLU1 LRP1 TMEM108 TSPAN33 CLEC1B ITGAD SLC27A1 SLC29A3 PER2 INTS14 RASIP1 ANAPC16 NONO TMEM202 PTBP1
THPO SEMA4C PCED1A SRPX2 ADGRL3 FOXJ2 PDSS1 NME7 RRS1 RBM10 DNAH12 TMEM82 CCDC60 BHLHE40 ID1 LARS1 TIAL1 CLIP2 CTSF TRIM40 CACNG1 WDR5 PSMC3IP PABIR1 CSNK2A1
MMP10 PGLS EMSY PRKCQ CHRND RETREG2 IDE DERL1 AMHR2 CDK17 RGS20 KCNK16 TUT4 ZC3H4 CHN2 CDK19 MPRIP ZBTB33 DCLRE1C DNTT APIP KLK5 IL25 GAPVD1 WDR17
CD47 CAPG SDK2 SH3KBP1 RHOH CDX1 FPR2 TMEM212 ATAT1 AIDA MPV17L KLHL22 ZFP57 BBS9 EFNB1 NEU3 ARL5C SLC4A4 DNMBP DHRS4 SHISA7 KLHL42 GKN2 TTYH1 PSMD14
CUL1 PIK3R2 ZFP36L1 C1QTNF4 CYLD MATR3 SLC16A13 MAK RUMY1 IGF2 OSBPL3 ZNF316 CHD8 CDC27 ANGEL1 TOX KANSL1 NOTO NT5DC2 RASSF10 PIGS VOPP1 DERL2 SLC7A11 SH3RF2
CILK1 C16orf90 TRIL PPP3CB PLIN5 SH3GL3 GGA1 ACO1 GAPT HOXC9 FAM20B TAFA2 PSMD3 SOX2 TBC1D8 COLGALT1 MLF2
